# negative regulation of nerve growth factor production

Organism: Homo sapiens
Source: Gene Ontology annotations
Aspect: biological process
Evidence codes: IDA direct assay

Any process that stops, prevents, or reduces the frequency, rate, or extent of production of nerve growth factor (NGF).

Shown not to apply (1):
- FURIN (furin, paired basic amino acid cleaving enzyme): involved in, IDA PMID:10567353

Identifier: GO:0032904
Synonyms: down regulation of nerve growth factor production; down-regulation of nerve growth factor production; downregulation of nerve growth factor production; negative regulation of NGF production
Parent terms: is a negative regulation of neurotrophin production; is a regulation of nerve growth factor production
Regulates: negatively regulates nerve growth factor production
